microRNA set: dopamine receptor signaling pathway (GO:0007212)
Species: Homo sapiens
Database: miEAA, GO Annotations indirect mature

microRNAs (215):
hsa-let-7a-3p, hsa-let-7b-3p, hsa-let-7b-5p, hsa-let-7c-5p, hsa-let-7f-1-3p, hsa-let-7f-2-3p, hsa-miR-1-3p, hsa-miR-103a-3p, hsa-miR-106a-5p, hsa-miR-106b-5p, hsa-miR-107, hsa-miR-1185-1-3p, hsa-miR-1185-2-3p, hsa-miR-1234-3p, hsa-miR-124-3p, hsa-miR-1246, hsa-miR-125a-3p, hsa-miR-1273h-5p, hsa-miR-1277-5p, hsa-miR-128-3p, hsa-miR-1288-5p, hsa-miR-129-1-3p, hsa-miR-1292-3p, hsa-miR-1296-3p, hsa-miR-1297,
hsa-miR-1302, hsa-miR-130a-5p, hsa-miR-130b-3p, hsa-miR-141-5p, hsa-miR-148a-3p, hsa-miR-149-3p, hsa-miR-149-5p, hsa-miR-150-5p, hsa-miR-155-5p, hsa-miR-15a-5p, hsa-miR-15b-5p, hsa-miR-16-5p, hsa-miR-17-5p, hsa-miR-181a-5p, hsa-miR-181b-5p, hsa-miR-181c-5p, hsa-miR-181d-5p, hsa-miR-182-5p, hsa-miR-1827, hsa-miR-183-5p, hsa-miR-186-3p, hsa-miR-18a-3p, hsa-miR-190a-3p, hsa-miR-1910-3p, hsa-miR-1910-5p,
hsa-miR-1914-3p, hsa-miR-194-3p, hsa-miR-195-5p, hsa-miR-1976, hsa-miR-199a-5p, hsa-miR-203a-3p, hsa-miR-20a-5p, hsa-miR-20b-5p, hsa-miR-2115-5p, hsa-miR-219b-5p, hsa-miR-222-3p, hsa-miR-224-5p, hsa-miR-23a-3p, hsa-miR-23b-3p, hsa-miR-23c, hsa-miR-26a-1-3p, hsa-miR-26a-5p, hsa-miR-26b-5p, hsa-miR-27a-3p, hsa-miR-29a-3p, hsa-miR-29a-5p, hsa-miR-29b-3p, hsa-miR-302a-3p, hsa-miR-302b-3p, hsa-miR-302c-3p,
hsa-miR-302d-3p, hsa-miR-302e, hsa-miR-3065-3p, hsa-miR-30b-3p, hsa-miR-30c-1-3p, hsa-miR-30c-2-3p, hsa-miR-3122, hsa-miR-3183, hsa-miR-3184-5p, hsa-miR-3202, hsa-miR-330-5p, hsa-miR-335-5p, hsa-miR-33a-3p, hsa-miR-346, hsa-miR-3606-3p, hsa-miR-361-3p, hsa-miR-3689a-3p, hsa-miR-3689b-3p, hsa-miR-3689c, hsa-miR-369-3p, hsa-miR-3691-3p, hsa-miR-372-3p, hsa-miR-373-3p, hsa-miR-374a-5p, hsa-miR-374b-5p,
hsa-miR-377-3p, hsa-miR-382-5p, hsa-miR-383-3p, hsa-miR-3913-5p, hsa-miR-3929, hsa-miR-409-3p, hsa-miR-409-5p, hsa-miR-410-3p, hsa-miR-423-5p, hsa-miR-425-5p, hsa-miR-4271, hsa-miR-4279, hsa-miR-4287, hsa-miR-4298, hsa-miR-431-5p, hsa-miR-4450, hsa-miR-4465, hsa-miR-4478, hsa-miR-450a-1-3p, hsa-miR-4514, hsa-miR-4643, hsa-miR-4645-3p, hsa-miR-4649-3p, hsa-miR-4685-3p, hsa-miR-4692,
hsa-miR-4707-3p, hsa-miR-4710, hsa-miR-4722-3p, hsa-miR-4723-3p, hsa-miR-4725-3p, hsa-miR-4728-5p, hsa-miR-4731-5p, hsa-miR-4747-5p, hsa-miR-4789-5p, hsa-miR-483-3p, hsa-miR-485-5p, hsa-miR-491-5p, hsa-miR-501-5p, hsa-miR-5011-5p, hsa-miR-504-5p, hsa-miR-5089-3p, hsa-miR-5089-5p, hsa-miR-512-3p, hsa-miR-513a-3p, hsa-miR-513c-3p, hsa-miR-5194, hsa-miR-5196-5p, hsa-miR-519d-3p, hsa-miR-520a-3p, hsa-miR-520b-3p,
hsa-miR-520c-3p, hsa-miR-520d-3p, hsa-miR-520e-3p, hsa-miR-520g-3p, hsa-miR-520h, hsa-miR-526b-3p, hsa-miR-548c-3p, hsa-miR-5589-5p, hsa-miR-5683, hsa-miR-5692b, hsa-miR-5692c, hsa-miR-5697, hsa-miR-6077, hsa-miR-6083, hsa-miR-615-3p, hsa-miR-616-5p, hsa-miR-619-5p, hsa-miR-6506-5p, hsa-miR-6511a-5p, hsa-miR-6513-5p, hsa-miR-665, hsa-miR-6727-3p, hsa-miR-6734-5p, hsa-miR-6738-5p, hsa-miR-6747-3p,
hsa-miR-6769b-3p, hsa-miR-6778-3p, hsa-miR-6779-5p, hsa-miR-6780a-5p, hsa-miR-6780b-5p, hsa-miR-6783-5p, hsa-miR-6785-5p, hsa-miR-6787-3p, hsa-miR-6788-5p, hsa-miR-6798-5p, hsa-miR-6799-5p, hsa-miR-6807-5p, hsa-miR-6808-5p, hsa-miR-6819-3p, hsa-miR-6857-5p, hsa-miR-6877-3p, hsa-miR-6883-5p, hsa-miR-6884-5p, hsa-miR-6885-3p, hsa-miR-6893-5p, hsa-miR-7106-5p, hsa-miR-7107-5p, hsa-miR-7111-3p, hsa-miR-7160-5p, hsa-miR-744-5p,
hsa-miR-7515, hsa-miR-769-5p, hsa-miR-8064, hsa-miR-8485, hsa-miR-877-3p, hsa-miR-887-5p, hsa-miR-9-5p, hsa-miR-92a-3p, hsa-miR-93-5p, hsa-miR-940, hsa-miR-942-5p, hsa-miR-9500, hsa-miR-96-5p, hsa-miR-98-3p, hsa-miR-99b-3p
